GO0046487 glyoxylate metabolic process
Homo sapiens, miEAA, miRWalk GO mature

microRNAs (4):
- hsa-miR-1180-3p
- hsa-miR-335-5p
- hsa-miR-92a-3p
- hsa-miR-92b-3p
